# Parkinson's disease 14

Organism: Mus musculus
Source: Alliance of Genome Resources disease annotations
Evidence codes: IEA electronic annotation; TAS traceable author statement

A late-onset Parkinson disease that has material basis in homozygous mutation in the PLA2G6 gene on chromosome 22q13.

Associated genes (1):
- Pla2g6 (phospholipase A2, group VI): implicated, TAS (Pla2g6<tm1.1Hlw>) PMID:30088174 | implicated via orthology, IEA based on PLA2G6 (Hsa), iPLA2-VIA (Dme)

Identifier: DOID:0060900
Synonyms: autosomal recessive Parkinson's disease 14; autosomal recessive Parkinson disease 14; PARK14
Parent terms: is a autosomal recessive disease; is a late onset Parkinson's disease; is a dystonia
